CUT catabolic process
Aspergillus nidulans FGSC A4, Gene Ontology annotations

The chemical reactions and pathways resulting in the breakdown of cryptic unstable transcripts (CUTs).

Identifier: GO:0071034
Synonyms: cryptic unstable transcript catabolic process
Parent terms: is a RNA catabolic process
Child terms with annotated genes: nuclear polyadenylation-dependent CUT catabolic process (4)
Aspect: biological process
Evidence codes: IBA biological aspect of ancestor; IEA electronic annotation

Genes annotated directly (3):
- ANIA_03657 (exosome catalytic subunit DIS3): involved in, IEA
- ANIA_04617 (exosome non-catalytic core subunit RRP40): involved in, IBA
- ANIA_10406 (exosome non-catalytic core subunit RRP4): involved in, IBA

Further genes annotated to more specific terms (3):
- ANIA_01944 (zinc knuckle domain protein)
- ANIA_03812 (exosome non-catalytic core subunit SKI6)
- ANIA_05001 (uncharacterized protein)
